Factor: hpl-2 (Chromobox protein homolog hpl-2) (part 2 of 2)
Species: Caenorhabditis elegans
Database: GTRD 18.06
Method: at least one ChIP-seq meta-cluster of the factor in the promoter, -1000 to +100 bp from the transcription start site

Bound genes, continued:
lpd-7, lpin-1, lron-10, lron-11, lron-9, lrpr-1, lsm-5, lsm-6, lsm-7, lst-4, lsy-13, lsy-22, M01E10.4, M01E10.5, M01E10.t1, M01E5.2, M01E5.3, M01E5.4, M01E5.t1, M01F1.4, M01F1.9, M01G5.10, M01G5.9, M01H9.3, M01H9.6,
M02B7.2, M02E1.1, M02F4.t1, M02F4.t2, M03C11.3, M03D4.78, M04B2.10, M04F3.2, M106.3, M106.6, M106.8, M116.2, M117.12, M163.12, M163.13, M163.15, M163.19, M176.14, M18.6, M28.13, M57.t1, M60.4, M7.15, M70.10, M70.12,
M70.13, M70.7, M88.10, maa-1, mac-1, magu-1, mai-2, mak-1, mak-2, malt-1, manf-1, mans-1, mans-3, maoc-1, mat-1, mbf-1, mbk-1, mboa-6, mboa-7, mca-3, mccc-1, mcm-10, mcm-2, mcm-3, mcm-7,
mcrs-1, mcu-1, mdf-1, mdf-2, mdh-1, mdh-2, mdt-1.2, mdt-19, mdt-20, mdt-22, mdt-6, mec-6, mekk-3, mel-28, mel-32, mel-46, melo-1, memi-1, memo-1, men-1, mes-2, mes-4, mes-6, metl-1, metl-18,
metl-2, mev-1, mex-1, mfsc-1, mfsd-13.1, mfsd-8.3, mgrn-1, micu-1, mif-4, mig-14, mig-38, mig-5, mir-1830, mir-1832.1, mir-2215, mir-229, mir-243, mir-253, mir-353, mir-354, mir-47, mir-4935, mir-51, mir-52, mir-54,
mir-55, mir-5546, mir-5549, mir-5551, mir-5595, mir-56, mir-58.1, mir-64, mir-65, mir-66, mir-72, mir-800, mir-8186.2, mir-8189, mir-8192, mir-8195, misc-1, miz-1, mks-1, mlc-5, mlh-1, mltn-1, mma-1, mmad-1, mnk-1,
mob-2, mob-3, mog-4, mogs-1, mop-25.1, mppa-1, mrck-1, mrg-1, mrp-5, mrpl-12, mrpl-15, mrpl-17, mrpl-2, mrpl-23, mrpl-28, mrpl-35, mrpl-36, mrpl-37, mrpl-39, mrpl-45, mrpl-46, mrpl-49, mrpl-55, mrpr-1, mrps-28,
mrps-7, mrt-2, mstr-1, mtcu-2, mter-4, mtg-1, mtig-1, mtk-1, mtm-1, mtm-10, mtm-3, mtq-2, mus-101, mut-15, mvb-12, myrf-1, mzt-1, nac-3, nap-1, nape-2, nasp-1, nasp-2, natc-1, natc-2, nbet-1,
nceh-1, ncl-1, ncs-5, ndab-2, ndk-1, ndua-2, ndua-8, ndub-8, nduc-2, nduf-11, nduf-5, nduf-7, ndus-8, nduv-3, ndx-1, ned-8, nefr-1, nemp-1, nep-17, nep-18, nep-26, nex-1, nfi-1, nfki-1, nft-1,
nfx-1, nfyc-1, ngat-1, nhl-1, nhl-2, nhl-3, nhr-1, nhr-104, nhr-105, nhr-114, nhr-119, nhr-142, nhr-170, nhr-19, nhr-206, nhr-228, nhr-240, nhr-256, nhr-277, nhr-291, nhr-34, nhr-35, nhr-41, nhr-47, nhr-48,
nhr-49, nhr-50, nhr-68, nhr-79, nhr-80, nhr-85, nhr-86, nhr-95, nhr-97, nifk-1, nipi-3, nlp-40, nlp-99, nmat-2, nog-1, nol-53, nol-58, nol-6, nola-3, nono-1, nop-1, nos-3, nosr-1, npp-11, npp-13,
npp-18, npp-20, npp-27, npp-3, npp-6, npp-7, npp-8, npp-9, npr-37, nprt-1, nra-1, nra-2, nrde-2, nrde-4, nse-4, nspc-17, nspf-1, nspg-8, nsph-1.2, nssp-12, nssp-13, nssp-71, nssp-72, nsun-2, nsun-5,
nsy-1, ntl-11, ntl-2.1, ntl-3, ntl-4, nuo-1, nurf-1, oac-1, oaz-1, obr-4, ogdh-1, ogdh-2, oma-1, oops-1, orc-1, orc-3, osgn-1, osm-3, ostf-4, otub-2, oxi-1, pab-2, pabp-2, pafo-1, pak-2,
pap-1, par-2, par-3, par-4, par-5, parn-1, parp-1, pars-1, pars-2, pas-4, patr-1, pbs-1, pbs-3, pcaf-1, pck-1, pck-2, pcn-1, pcrg-1, pde-12, pde-2, pde-6, pdhb-1, pdhk-2, pdi-1, pdi-3,
pdr-1, pdtf-1, perm-3, pezo-1, pfd-1, pfn-1, pfn-2, pgk-1, phaf-1, phb-1, phb-2, phf-14, phf-5, phip-1, phkg-1, phm-2, picd-1, pid-2, pif-1, pifk-1A, pigm-1, piit-1, pinn-1, pir-2, pisy-1,
pkc-3, pkhm-2, plk-2, plpp-1.1, plrg-1, plx-1, pms-2, pmt-2, pnc-1, pnpt-1, pola-1, pold-1, pole-4, polh-1, polk-1, popl-4, popl-7, pot-3, ppcd-1, ppfr-1, ppgn-1, pph-4.1, ppk-3, ppm-1.A, ppm-1.G,
ppm-1.H, ppm-2, pptr-1, ppw-1, pqbp-1.2, pqe-1, pqn-21, pqn-27, pqn-41, pqn-42, pqn-51, pqn-53, pqn-59, pqn-70, pqn-71, pqn-80, pqn-82, pqn-87, pqn-94, praf-3, prcc-1, prde-1, prdh-1, prdx-2, prdx-6,
prel-3, prg-1, pri-2, prk-1, prmt-1, prmt-9, prom-1, prp-18, prp-19, prp-31, prp-40, prp-8, prpf-4, prps-1, prx-1, prx-11, psr-1, pst-1, pstk-1, ptc-1, ptp-1, ptr-22, ptrn-1, puf-9, pugs-2,
pus-1, pygl-1, pyk-1, pyp-1, qars-1, R01B10.2, R01B10.7, R02F2.1, R03G8.4, R04A9.3, R04A9.t1, R04D3.t2, R04D3.t3, R04E5.9, R04F11.2, R04F11.5, R05D7.2, R05D7.3, R05F9.9, R05G6.18, R05G6.5, R05H5.3, R06C1.10, R06C1.4, R06C1.7,
R06C1.8, R06F6.8, R07B7.20, R07G3.7, R08C7.17, R08C7.18, R08C7.19, R08D7.4, R09A1.6, R107.5, R10E11.10, R10F2.7, R11A5.6, R11E3.1, R12C12.13, R12C12.6, R12E2.13, R12G8.3, R13A5.16, R144.16, R148.4, R148.5, R153.5, R160.11, R166.10,
R186.3, R186.8, R31.2, rab-11.1, rab-18, rab-30, rab-5, rab-6.1, rab-7, rab-8, rabx-5, rad-51, rad-54.L, rad-8, ran-1, ran-2, ran-5, rbc-2, rbd-1, rbg-3, rbm-12, rbm-3.1, rbm-39, rbm-7, rbr-2,
rcat-1, rde-10, rec-1, reps-1, ret-1, rev-1, rexd-1, rfc-4, rfp-1, rga-3, rga-4, rhgf-3, rho-1, rib-2, ric-7, rilp-1, rin-1, riok-2, rme-8, rmh-1, rml-1, rnf-1, rnh-2, rnp-2, rnp-6,
rnr-1, rocf-1, romo-1, rotr-1, row-1, rpa-2, rpb-11, rpb-3, rpb-6, rpb-7, rpl-10a, rpl-10L, rpl-11.1, rpl-11.2, rpl-12, rpl-14, rpl-15, rpl-17, rpl-18, rpl-18A, rpl-21, rpl-22, rpl-23, rpl-23A.2, rpl-24,
rpl-26, rpl-27A, rpl-28, rpl-3, rpl-31, rpl-32, rpl-34, rpl-35, rpl-35A, rpl-36, rpl-36A, rpl-37A, rpl-39, rpl-4, rpl-5, rpl-7, rpl-7A, rpl-8, rpl-9, rplp-2.2, rpn-11, rpn-3, rpn-5, rpn-9, rpoa-2,
rpr-1, rps-10, rps-12, rps-13, rps-14, rps-15, rps-15A, rps-17, rps-18, rps-19, rps-20, rps-23, rps-24, rps-26, rps-27, rps-27A, rps-28, rps-29, rps-3A, rps-4, rps-6, rpsa-1, rpt-1, rpt-2, rpt-3,
rpt-4, rpt-5, rrp-8, rsa-2, rsd-2, rskn-1, rsl-24D1, rsp-1, rsp-2, rsp-3, rsp-6, rsp-7, rsp-8, rsr-1, rte-2, sac-2, sahd-1, sap-140, sar-1, sas-5, sas-6, sax-1, scc-1, scc-2, scm-1,
sco-1, scp-1, scpl-1, scpl-3, scpr-1, scyl-1, sdha-1, sdn-1, sea-2, sec-15, sec-16A.1, sec-23, sec-24.1, sec-24.2, sec-31, sec-61.A, sec-61.B, sec-61.G, sep-1, ser-3, serp-1.1, serp-1.2, set-1, set-11, set-16,
set-21, set-26, set-28, set-4, set-5, set-9, sig-7, simr-1, sip-1, ska-3, skn-1, skr-1, skr-18, slc-25A21, slc-25A32, slc-25A42, slc-25A46, slc-25A51, slc-30A9, slc-5A12, sld-2, slmp-1, slr-2, slrp-1, sls-2.1,
sls-2.11, sls-2.2, sls-2.4, sls-2.6, sls-2.7, sls-2.8, sls-2.9, sly-1, sma-4, smc-5, smg-1, smg-5, smgl-2, smi-1, smk-1, smo-1, smr-1, sms-3, sms-5, smu-1, smy-2, snap-1, snb-1, snf-10, snf-3,
snf-6, snr-1, snr-4, snr-6, snrp-40.1, snt-2, snt-5, snu-13, snx-1, snx-13, snx-3, snx-6, soap-1, sod-1, soem-1, sop-2, sop-3, sor-3, spat-1, spat-2, spc-1, spcs-2, spd-1, spd-5, spds-1,
spe-15, spe-19, spe-36, spe-46, spex-2, spg-7, spig-18, spin-4, spl-3, spp-23, spr-2, spsb-1, spsb-2, spt-4, sptl-1, sptl-3, sqd-1, sqst-1, sqv-2, sqv-3, sqv-6, srab-12, srbc-58, srbc-79, src-1,
sre-21, sre-40, srh-128, srh-16, srh-17, srh-2, srh-274, sri-5, srp-7, srpa-68, srpr-2.2, srr-10, srsx-7, srw-10, srw-81, srx-11, srx-12, srxa-3, srz-5, ssl-1, ssna-1, ssp-37, stam-1, sti-1, str-92,
str-93, such-1, sucl-2, suco-1, sup-35, sup-46, sup-5, sup-6, sup-9, supr-1, svh-5, swp-1, swsn-2.2, swsn-3, swsn-6, swsn-7, swt-4, swt-7, syf-2, sygl-1, sym-4, symk-1, szy-20, T01C8.2, T01G1.5,
T01H3.7, T02E1.2, T02E1.9, T02H6.11, T03F7.14, T03F7.8, T04A8.8, T04C12.15, T04C12.25, T04C12.28, T04C4.2, T04D3.t4, T05C7.3, T05F1.4, T05H4.8, T06D8.11, T06D8.17, T06D8.9, T07A9.15, T07C4.3, T07D4.5, T07E3.4, T07H3.9, T08B2.13, T08B2.t1,
T08B6.2, T08D2.11, T08D2.6, T08D2.9, T09B4.t1, T09B4.t2, T09E8.6, T09F3.4, T10B11.6, T10B5.13, T10B5.3, T10B5.4, T10E9.14, T11F9.13, T11G6.2, T11G6.5, T12B3.8, T12G3.10, T12G3.2, T13B5.t1, T13F3.10, T14G11.1, T16G12.10, T19C3.11, T19E7.22,
T19E7.26, T20D4.13, T20F7.1, T20G5.17, T21B4.18, T21B4.19, T21B4.t1, T22C1.1, T22C1.11, T22C1.17, T22E6.1, T22F3.2, T22G5.3, T22H9.1, T23B12.14, T23B5.3, T23F1.8, T23F1.9, T23F1.t1, T23F11.10, T23F6.3, T23G11.11, T23G11.12, T23H4.t1, T24A11.5,
T24B8.12, T24B8.7, T24C4.5, T25C12.8, T25D1.3, T25F10.3, T25G3.1, T26A5.10, T26A8.4, T26C11.10, T26C11.t1, T26C12.1, T26E3.14, T26H2.14, T26H2.15, T26H2.16, T27A3.12, T27A3.9, T27A8.8, T27E9.2, T27F6.6, T28B11.12, T28B11.13, T28B11.22, T28B11.7,
T28B8.1, T28D6.10, T28D6.13, T28D6.15, T28D9.13, T28F4.1, taap-1, taco-1, tads-1, taf-10, taf-12, taf-4, taf-6.1, tag-123, tag-250, tag-280, tag-281, tag-294, tag-325, tag-340, tag-342, tag-77, tasp-1, tba-1, tba-2,
tba-7, tbb-1, tbb-2, tbc-14, tbca-1, tdo-2, tdpo-1, tdpt-1, tdrd-3, tebp-2, teg-1, tent-5, test-1, tfg-1, tftc-1, tgt-2, thoc-1, thoc-5, thum-1, tif-1A, tig-2, tim-1, timm-17B.1, timm-23, tin-9.1,
tin-9.2, tir-1, tkt-1, tmed-10, tmem-107, tofu-4, tomm-20, top-2, tos-1, tpa-1, tps-2, tra-1, trap-1, trap-2, trap-3, trap-4, tre-1, trm-1, trm-2A, trm-61A, trp-2, trpp-11, trul-1, tsen-34, tsn-1,
tsp-21, tsr-1, tsr-2, ttc-4, ttc-7, ttll-4, ttm-5, ttr-24, ttr-25, tts-1, tub-2, twf-2, twk-46, txt-8, uaf-1, uaf-2, uba-1, ubc-14, ubc-19, ubc-3, ubc-6, ubc-7, ubc-9, ubh-2, ubq-1,
ubq-2, ubql-1, ubr-1, ubxn-3, ubxn-6, ucr-1, ucr-2.1, ucr-2.2, ucr-2.3, uda-1, ufd-2, ufd-3, uggt-1, unc-103, unc-108, unc-11, unc-112, unc-116, unc-16, unc-23, unc-33, unc-40, unc-45, unc-50, unc-59,
unc-69, unc-75, unc-76, unc-85, uncp-18, ung-1, upp-1, uroc-1, usp-14, usp-3, usp-39, usp-4, usp28, uvs-1, vab-1, vab-19, vamp-8, vars-1, vbh-1, vdac-1, VF15C11L.1, VF15C11L.2, vha-1, vha-10, vha-12,
vha-13, vha-15, vha-16, vha-19, vha-3, vig-1, VM106R.1, vnut-1, vps-15, vps-25, vps-28, vps-32.1, vps-36, vps-37, vps-4, vps-60, vps-72, W01C9.6, W01D2.3, W01D2.7, W01D2.9, W01G7.4, W01H2.11, W02A11.t1, W02D9.2,
W02G9.9, W02H5.11, W02H5.15, W02H5.17, W02H5.2, W03C9.11, W03C9.5, W03C9.t1, W03D8.13, W03D8.3, W03F8.6, W03H9.2, W04A4.7, W04A4.8, W04B5.2, W04B5.3, W04B5.5, W04C9.2, W04C9.6, W04D2.14, W04D2.7, W05B2.8, W05F2.3, W05F2.6, W06A7.4,
W06A7.8, W06B11.7, W06B4.1, W06D4.3, W06H8.16, W06H8.5, W07G4.5, W08E12.6, W08E12.7, W08F4.14, W08F4.3, W08F4.7, W08G11.6, W09B6.4, W09C5.1, W09C5.12, W09C5.13, W09C5.14, W09C5.15, W09D10.4, W09D10.5, W09D6.1, W09D6.t1, W09D6.t2, W09G10.7,
W09G10.8, W09G10.t1, W09G10.t2, W09G10.t3, W09G3.12, W09G3.13, W09G3.14, W09G3.15, W10C8.12, W10C8.14, W10C8.17, W10D9.3, W10G11.19, wago-4, wah-1, wapl-1, WBGene00012691, WBGene00013922, WBGene00016042, WBGene00017915, WBGene00019201, WBGene00021577, WBGene00021803, WBGene00195249, wbp-4,
wdr-23, wdr-46, wee-1.3, wht-3, wht-7, wip-1, wrt-5, wshc-4, wve-1, wwp-1, xbp-1, xbx-4, xpo-1, xpo-3, xrep-4, xrn-2, Y102A5C.2, Y104H12A.t1, Y104H12D.9, Y105C5B.5, Y105E8A.36, Y105E8B.14, Y105E8B.15, Y105E8B.6, Y106G6D.5,
Y106G6D.8, Y106G6E.7, Y108F1.1, Y108G3AL.9, Y110A2AL.17, Y110A2AL.t2, Y111B2A.1, Y111B2A.12, Y111B2A.2, Y111B2A.34, Y113G7A.21, Y113G7A.t2, Y113G7A.t5, Y113G7B.15, Y113G7B.t1, Y116A8C.30, Y116A8C.9, Y116F11A.3, Y116F11A.6, Y116F11B.11, Y116F11B.13, Y116F11B.14, Y119C1B.10, Y119D3B.12, Y119D3B.23,
Y119D3B.24, Y119D3B.25, Y119D3B.26, Y119D3B.t1, Y11D7A.10, Y14H12B.1, Y14H12B.2, Y15E3A.13, Y15E3A.5, Y15E3A.7, Y15E3A.8, Y17D7B.4, Y17D7C.1, Y17D7C.7, Y17G7B.8, Y17G9B.5, Y18D10A.11, Y18D10A.29, Y18D10A.3, Y18D10A.4, Y22D7AL.10, Y22D7AL.17, Y22D7AL.18, Y22D7AL.19, Y22D7AL.6,
Y22D7AL.t3, Y22D7AL.t4, Y22D7AL.t5, Y22D7AL.t6, Y24D9A.10, Y24D9A.6, Y24D9A.7, Y24D9A.9, Y25C1A.6, Y26G10.1, Y32B12B.2, Y32F6B.8, Y32G9A.13, Y32G9A.2, Y34D9A.3, Y34D9A.7, Y35H6.3, Y37A1B.333, Y37A1B.335, Y37A1B.336, Y37A1B.337, Y37B11A.3, Y37B11A.4, Y37B11A.t2, Y37D8A.2,
Y37D8A.28, Y37E11AL.13, Y37E11AM.2, Y37E11C.3, Y37E3.21, Y37E3.22, Y37E3.27, Y37F4.10, Y37F4.11, Y37F4.12, Y37F4.7, Y37H2A.12, Y37H9A.2, Y38F2AL.10, Y38F2AL.12, Y38F2AL.8, Y38F2AR.14, Y38F2AR.16, Y38F2AR.3, Y38H8A.11, Y39A1A.2, Y39A1A.21, Y39A1A.22, Y39A1A.24, Y39A3CL.10,
Y39A3CL.11, Y39A3CL.12, Y39A3CL.13, Y39A3CL.14, Y39A3CL.15, Y39A3CL.8, Y39A3CL.9, Y39A3CR.10, Y39B6A.10, Y39B6A.13, Y39B6A.31, Y39B6A.34, Y39B6A.37, Y39B6A.43, Y39B6A.69, Y39B6A.70, Y39B6A.71, Y39B6A.72, Y39B6A.73, Y39B6A.75, Y39B6A.82, Y39B6A.83, Y39B6A.t1, Y39B6A.t10, Y39B6A.t2,
Y39B6A.t3, Y39B6A.t4, Y39B6A.t5, Y39B6A.t6, Y39B6A.t7, Y39B6A.t8, Y39E4B.10, Y39E4B.17, Y39E4B.6, Y39G10AL.t1, Y39G10AR.32, Y40B1B.7, Y41C4A.11, Y41C4A.23, Y41C4A.29, Y41C4A.31, Y41C4A.9, Y41D4A.4, Y41D4A.6, Y41D4B.14, Y41D4B.4, Y41E3.1, Y41E3.20, Y41E3.458, Y41E3.459,
Y41E3.460, Y41E3.7, Y43B11AR.3, Y43F11A.6, Y43F8A.10, Y43F8A.7, Y43F8B.1, Y43F8B.20, Y43F8C.18, Y43F8C.22, Y43F8C.26, Y43F8C.3, Y43F8C.6, Y43F8C.7, Y43F8C.t1, Y43F8C.t2, Y43F8C.t3, Y43F8C.t4, Y43F8C.t7, Y43F8C.t8, Y43F8C.t9, Y44E3A.1, Y45F10A.7, Y45F10D.7, Y45F3A.1,
Y45G12B.2, Y45G5AM.3, Y45G5AM.9, Y46E12BL.11, Y46E12BL.2, Y46E12BR.2, Y46G5A.18, Y46G5A.40, Y47D3A.1, Y47D3A.14, Y47D3A.21, Y47D3A.32, Y47D3A.35, Y47D3A.5, Y47D3B.23, Y47D3B.24, Y47G6A.14, Y47G6A.22, Y47G6A.25, Y47G6A.33, Y47G6A.37, Y47G6A.7, Y47G6A.9, Y47H9A.2, Y47H9A.4,
Y47H9C.12, Y47H9C.14, Y47H9C.18, Y47H9C.20, Y48A6B.3, Y48A6C.4, Y48B6A.18, Y48B6A.21, Y48B6A.23, Y48C3A.18, Y48C3A.20, Y48C3A.25, Y48E1B.3, Y48G10A.1, Y48G10A.9, Y48G1BM.6, Y48G1C.12, Y48G1C.8, Y48G8AL.13, Y48G8AL.17, Y48G8AL.18, Y48G8AR.4, Y48G9A.17, Y48G9A.18, Y48G9A.7,
Y49E10.16, Y49E10.36, Y49F6B.14, Y49F6B.16, Y49F6B.17, Y49F6B.2, Y49F6B.9, Y49F6C.6, Y49G5B.5, Y50D4A.1, Y50D4A.10, Y50D4A.6, Y50D4C.6, Y50D7A.15, Y50D7A.17, Y50D7A.18, Y50E8A.12, Y51A2B.12, Y51A2B.14, Y51A2B.2, Y51A2B.t2, Y51A2D.13, Y51A2D.23, Y51A2D.32, Y51A2D.38,
Y51H4A.939, Y51H7BM.2, Y51H7C.19, Y51H7C.25, Y51H7C.26, Y51H7C.3, Y51H7C.39, Y51H7C.40, Y51H7D.1, Y51H7D.2, Y52B11A.19, Y53C10A.20, Y53C10A.t1, Y53C10A.t3, Y53C12B.1, Y53F4B.11, Y53F4B.19, Y53F4B.44, Y53F4B.45, Y53F4B.47, Y53F4B.48, Y53F4B.5, Y53F4B.9, Y53G8AL.4, Y53G8AM.8,
Y53G8AR.10, Y53G8B.1, Y53G8B.3, Y53G8B.t1, Y53G8B.t7, Y53G8B.t9, Y53H1C.10, Y53H1C.11, Y53H1C.3, Y53H1C.4, Y53H1C.5, Y53H1C.6, Y53H1C.7, Y53H1C.8, Y54B9A.1, Y54E10A.28, Y54E10BR.2, Y54E5A.2, Y54E5B.2, Y54F10AM.12, Y54F10AR.1, Y54F10AR.2, Y54F10BM.9, Y54G11A.17, Y54G11A.18,
Y54G11A.2, Y54G11A.3, Y54G11A.7, Y54G2A.11, Y54G2A.18, Y54G2A.28, Y54G2A.45, Y54G2A.58, Y54G2A.62, Y54G2A.69, Y54G2A.7, Y54G2A.74, Y54G2A.t3, Y54G2A.t4, Y54G9A.5, Y54G9A.7, Y54H5A.2, Y55B1AR.2, Y55D5A.4, Y55D5A.8, Y55F3AM.21, Y55F3AM.5, Y55F3AM.9, Y55F3AR.2, Y55F3BL.6,
Y55F3BR.1, Y55F3BR.11, Y55F3BR.13, Y55F3BR.14, Y55F3BR.17, Y55F3BR.18, Y55F3BR.9, Y56A3A.31, Y56A3A.33, Y57A10A.1, Y57A10A.3, Y57A10A.38, Y57E12AL.1, Y57E12AL.6, Y57G11C.1136, Y57G11C.3, Y57G7A.1, Y57G7A.5, Y59A8B.12, Y59A8B.21, Y59A8B.24, Y59A8B.36, Y59A8B.38, Y59A8B.8, Y59A8B.t4,
Y59C2A.1, Y59C2A.2, Y59C2A.4, Y59E1B.5, Y59E1B.t2, Y59E9AL.36, Y60A3A.23, Y60A3A.32, Y61A9LA.10, Y61A9LA.3, Y62F5A.12, Y65A5A.2, Y65B4A.2, Y65B4BL.10, Y65B4BR.10, Y65B4BR.12, Y66A7A.7, Y66A7AL.4, Y66A7AL.7, Y66A7AL.9, Y66D12A.16, Y66D12A.19, Y66D12A.24, Y66D12A.3, Y66D12A.6,
Y67A10A.11, Y67D2.10, Y67D2.5, Y67D2.t3, Y67D8A.6, Y67D8A.7, Y67D8C.23, Y67H2A.10, Y67H2A.2, Y69A2AR.1, Y69A2AR.37, Y69A2AR.42, Y69A2AR.43, Y69A2AR.48, Y69A2AR.t3, Y69H2.16, Y69H2.18, Y69H2.20, Y69H2.26, Y6B3B.12, Y71A12B.24, Y71A12B.30, Y71A12B.31, Y71D11A.8, Y71F9AL.1,
Y71F9AL.19, Y71F9AL.21, Y71F9AL.24, Y71F9AL.9, Y71F9B.1, Y71F9B.6, Y71G10AR.4, Y71G10AR.5, Y71G12B.10, Y71G12B.13, Y71G12B.30, Y71H2AM.11, Y71H2AM.20, Y71H2AM.3, Y71H2AM.6, Y71H2AM.t1, Y73B3A.1, Y73B3A.18, Y73B3A.20, Y73B3A.21, Y73B3A.23, Y73B3A.24, Y73B3A.27, Y73B3A.28, Y73B3A.29,
Y73B3A.3, Y73B3A.30, Y73B3A.4, Y73B3A.t1, Y73E7A.1, Y73F8A.1162, Y73F8A.1173, Y73F8A.12, Y73F8A.13, Y73F8A.26, Y73F8A.t4, Y74C9A.6, Y75B12B.16, Y75B8A.23, Y75B8A.31, Y75B8A.49, Y75B8A.58, Y75B8A.62, Y75B8A.8, Y76A2B.10, Y76A2B.8, Y76A2B.t1, Y77E11A.12, Y77E11A.18, Y77E11A.7,
Y80D3A.15, Y81G3A.1, Y82E9BR.14, Y82E9BR.26, Y82E9BR.27, Y82E9BR.28, Y82E9BR.3, Y82E9BR.30, Y82E9BR.t1, Y87G2A.1, Y87G2A.16, Y87G2A.18, Y92C3A.4, Y92C3A.5, Y92C3A.7, Y92C3A.t2, Y92H12A.5, Y94H6A.12, Y94H6A.5, Y95B8A.4, Y95D11A.t1, Y97E10C.t1, zak-1, ZC155.4, ZC262.7,
ZC455.t1, ZC581.14, zen-4, zfp-1, zfr-1, zhp-4, zip-1, zip-2, zip-4, zipt-9, ZK1005.2, ZK1053.2, ZK1240.1, ZK1290.14, ZK1307.1, ZK1320.9, ZK154.5, ZK262.2, ZK262.t1, ZK287.11, ZK287.7, ZK355.2, ZK370.10, ZK370.11, ZK524.4,
ZK546.18, ZK593.13, ZK593.14, ZK6.8, ZK632.12, ZK632.16, ZK632.9, ZK637.14, ZK637.6, ZK675.7, ZK688.10, ZK697.16, ZK792.10, ZK822.8, ZK829.13, ZK836.3, ZK897.3, ZK899.10, ZK899.9, ZK899.t1, ZK909.3, ZK970.11, ZK994.7, ZK994.t2, znf-236,
znf-598, znf-706, ztf-7, ztf-9, zwl-1, zyg-11, zyx-1
